Organism: Homo sapiens
Source: TFLink, small-scale evidence

Targets (24):
- AR (androgen receptor): inferred by curator [TRRUST]; PMID 29087512, 16141201
- BIRC5 (baculoviral IAP repeat containing 5): chromatin immunoprecipitation assay, inferred by curator [ReMap, TRRUST]; PMID 29126285, 29087512, 19662654, 19778454
- CCND1 (cyclin D1): chromatin immunoprecipitation assay, inferred by curator [GTRD, ReMap, TRRUST]; PMID 29126285, 17109766, 29087512, 27924024, 19778454, 18679417 and 3 more
- CD44 (CD44 molecule (IN blood group)): inferred by curator [TRRUST]; PMID 17724465, 29087512
- CHGA (chromogranin A): inferred by curator [TRRUST]; PMID 29087512, 21551321
- CLDN2 (claudin 2): inferred by curator [TRRUST]; PMID 14751232, 29087512
- DKK1 (dickkopf Wnt signaling pathway inhibitor 1): chromatin immunoprecipitation assay, inferred by curator [GTRD, ORegAnno]; PMID 26578589, 27924024, 15592430
- FGF20 (fibroblast growth factor 20): inferred by curator [ORegAnno]; PMID 26578589, 15592430
- FST (follistatin): inferred by curator [TRRUST]; PMID 24667650, 29087512
- GLCE (glucuronic acid epimerase): inferred by curator [TRRUST]; PMID 29087512, 22805760
- GLI2 (GLI family zinc finger 2): inferred by curator [TRRUST]; PMID 29087512, 19797115
- JUN (Jun proto-oncogene, AP-1 transcription factor subunit): chromatin immunoprecipitation assay, inferred by curator [ReMap, TRRUST]; PMID 29087512, 29126285, 20300972, 19671687
- MMP14 (matrix metallopeptidase 14): inferred by curator [TRRUST]; PMID 21517265, 29087512
- MMP7 (matrix metallopeptidase 7): inferred by curator [TRRUST]; PMID 11158322, 15000152, 29087512
- MYC (MYC proto-oncogene, bHLH transcription factor): chromatin immunoprecipitation assay, inferred by curator [ReMap, TRRUST]; PMID 29126285, 21533051, 17724465, 29087512, 19778454, 18679417 and 2 more
- NCOA2 (nuclear receptor coactivator 2): inferred by curator [TRRUST]; PMID 29087512, 16141201
- NRCAM (neuronal cell adhesion molecule): inferred by curator [TRRUST]; PMID 17724465, 29087512
- PLD1 (phospholipase D1): inferred by curator [TRRUST]; PMID 20442281, 29087512
- PPARD (peroxisome proliferator activated receptor delta): inferred by curator [TRRUST]; PMID 17724465, 29087512
- PTGS2 (prostaglandin-endoperoxide synthase 2): inferred by curator [TRRUST]; PMID 29087512, 11396184
- RB1 (RB transcriptional corepressor 1): chromatin immunoprecipitation assay, inferred by curator [ReMap, TRRUST]; PMID 29126285, 29087512, 16628468
- STARD7 (StAR related lipid transfer domain containing 7): chromatin immunoprecipitation assay, inferred by curator [ReMap, TRRUST]; PMID 29087512, 29126285, 21622533
- TCF7 (transcription factor 7): chromatin immunoprecipitation assay, inferred by curator [GTRD, ReMap, TRRUST]; PMID 29087512, 17724465, 29126285, 27924024
- VIM (vimentin): inferred by curator [TRRUST]; PMID 29087512, 12750294

Transcription factor: CTNNB1 (catenin beta 1)
